voltage-gated sodium channel activity involved in cardiac muscle cell action potential
Macaca mulatta, Gene Ontology annotations

Enables the transmembrane transfer of a sodium ion by a voltage-gated channel through the plasma membrane of a cardiac muscle cell contributing to the depolarization phase of an action potential. A voltage-gated channel is a channel whose open state is dependent on the voltage across the membrane in which it is embedded.

Identifier: GO:0086006
Parent terms: is a voltage-gated sodium channel activity
Child terms with annotated genes: voltage-gated sodium channel activity involved in AV node cell action potential (1); voltage-gated sodium channel activity involved in bundle of His cell action potential (1); voltage-gated sodium channel activity involved in Purkinje myocyte action potential (1); voltage-gated sodium channel activity involved in SA node cell action potential (1)
Aspect: molecular function
Evidence codes: IBA biological aspect of ancestor; IEA electronic annotation

Genes annotated directly (5):
- SCN10A (sodium voltage-gated channel alpha subunit 10): enables, IBA
- SCN2B (sodium voltage-gated channel beta subunit 2): enables, IEA
- SCN3B (sodium voltage-gated channel beta subunit 3): enables, IEA
- SCN4B (sodium voltage-gated channel beta subunit 4): enables, IEA
- SCN5A (sodium voltage-gated channel alpha subunit 5): enables, IBA; IEA
